# Kdm1a

Organism: Mus musculus
Source: miEAA, TransmiR Transcription factors precursor

microRNAs (347):
mmu-let-7e, mmu-mir-101b, mmu-mir-101c, mmu-mir-103-1, mmu-mir-103-2, mmu-mir-107, mmu-mir-1191b, mmu-mir-1198, mmu-mir-12180, mmu-mir-12185, mmu-mir-12187, mmu-mir-12188, mmu-mir-12191, mmu-mir-12192, mmu-mir-12197, mmu-mir-12200, mmu-mir-12202, mmu-mir-125a, mmu-mir-126a, mmu-mir-128-1, mmu-mir-1291, mmu-mir-1306, mmu-mir-130c, mmu-mir-132, mmu-mir-137,
mmu-mir-143, mmu-mir-145a, mmu-mir-148a, mmu-mir-15b, mmu-mir-16-2, mmu-mir-181c, mmu-mir-181d, mmu-mir-1839, mmu-mir-185, mmu-mir-1892, mmu-mir-1893, mmu-mir-1898, mmu-mir-191, mmu-mir-1927, mmu-mir-1929, mmu-mir-1933, mmu-mir-1938, mmu-mir-193a, mmu-mir-1942, mmu-mir-1945, mmu-mir-1949, mmu-mir-1955, mmu-mir-1958, mmu-mir-1960, mmu-mir-1966,
mmu-mir-1967, mmu-mir-1968, mmu-mir-1970c, mmu-mir-1981, mmu-mir-1983, mmu-mir-199b, mmu-mir-1b, mmu-mir-203, mmu-mir-203b, mmu-mir-204, mmu-mir-207, mmu-mir-210, mmu-mir-212, mmu-mir-21a, mmu-mir-22, mmu-mir-223, mmu-mir-23b, mmu-mir-24-1, mmu-mir-26a-2, mmu-mir-26b, mmu-mir-27b, mmu-mir-2861, mmu-mir-28a, mmu-mir-290a, mmu-mir-290b,
mmu-mir-291a, mmu-mir-291b, mmu-mir-292a, mmu-mir-292b, mmu-mir-293, mmu-mir-294, mmu-mir-295, mmu-mir-3057, mmu-mir-3060, mmu-mir-3061, mmu-mir-3062, mmu-mir-3063, mmu-mir-3064, mmu-mir-3066, mmu-mir-3067, mmu-mir-3069, mmu-mir-3075, mmu-mir-3076, mmu-mir-3077, mmu-mir-3082, mmu-mir-3084-1, mmu-mir-3084-2, mmu-mir-3086, mmu-mir-3091, mmu-mir-3092,
mmu-mir-3094, mmu-mir-3097, mmu-mir-30c-1, mmu-mir-30e, mmu-mir-3101, mmu-mir-3102, mmu-mir-3108, mmu-mir-3112, mmu-mir-3154, mmu-mir-32, mmu-mir-320, mmu-mir-324, mmu-mir-330, mmu-mir-339, mmu-mir-3473d, mmu-mir-3473e, mmu-mir-3473g, mmu-mir-3474, mmu-mir-350, mmu-mir-3535, mmu-mir-3618, mmu-mir-3620, mmu-mir-374b, mmu-mir-378a, mmu-mir-3960,
mmu-mir-3967, mmu-mir-3971, mmu-mir-421, mmu-mir-423, mmu-mir-425, mmu-mir-450a-1, mmu-mir-450a-2, mmu-mir-450b, mmu-mir-483, mmu-mir-484, mmu-mir-491, mmu-mir-497b, mmu-mir-5046, mmu-mir-5098, mmu-mir-5100, mmu-mir-5104, mmu-mir-5104b, mmu-mir-5107, mmu-mir-5113, mmu-mir-5114, mmu-mir-5122, mmu-mir-5123, mmu-mir-5126, mmu-mir-5131, mmu-mir-5133,
mmu-mir-5134, mmu-mir-5135, mmu-mir-5136, mmu-mir-542, mmu-mir-546, mmu-mir-5615-1, mmu-mir-5617, mmu-mir-5618, mmu-mir-5620, mmu-mir-5622, mmu-mir-5627, mmu-mir-6236, mmu-mir-6369, mmu-mir-6371, mmu-mir-6374, mmu-mir-6376, mmu-mir-6380, mmu-mir-6387, mmu-mir-6392, mmu-mir-6400, mmu-mir-6405, mmu-mir-6407, mmu-mir-6418, mmu-mir-6540, mmu-mir-6541,
mmu-mir-6546, mmu-mir-664, mmu-mir-671, mmu-mir-672, mmu-mir-6769b, mmu-mir-677, mmu-mir-682, mmu-mir-688, mmu-mir-6896, mmu-mir-6898, mmu-mir-6899, mmu-mir-6900, mmu-mir-6901, mmu-mir-6905, mmu-mir-6907, mmu-mir-6912, mmu-mir-6913, mmu-mir-6916, mmu-mir-6918, mmu-mir-6920, mmu-mir-6921, mmu-mir-6922, mmu-mir-6925, mmu-mir-6926, mmu-mir-6927,
mmu-mir-6928, mmu-mir-6930, mmu-mir-6931, mmu-mir-6935, mmu-mir-6938, mmu-mir-6939, mmu-mir-6943, mmu-mir-6945, mmu-mir-6946, mmu-mir-6948, mmu-mir-6951, mmu-mir-6952, mmu-mir-6953, mmu-mir-6955, mmu-mir-6956, mmu-mir-6958, mmu-mir-6960, mmu-mir-6962, mmu-mir-6963, mmu-mir-6965, mmu-mir-6967-1, mmu-mir-6967-2, mmu-mir-6968, mmu-mir-6973a, mmu-mir-6975,
mmu-mir-6979, mmu-mir-6980, mmu-mir-6981, mmu-mir-6984, mmu-mir-6989, mmu-mir-6993, mmu-mir-6994, mmu-mir-6996, mmu-mir-6997, mmu-mir-6998, mmu-mir-6999, mmu-mir-7000, mmu-mir-7002, mmu-mir-7003, mmu-mir-7004, mmu-mir-7005, mmu-mir-7008, mmu-mir-7009, mmu-mir-701, mmu-mir-7015, mmu-mir-702, mmu-mir-7020, mmu-mir-7021, mmu-mir-7022, mmu-mir-7023,
mmu-mir-7024, mmu-mir-7026, mmu-mir-7027, mmu-mir-7029, mmu-mir-7030, mmu-mir-7031, mmu-mir-7032, mmu-mir-7033, mmu-mir-7034, mmu-mir-7035, mmu-mir-7036a, mmu-mir-7036b, mmu-mir-7037, mmu-mir-7039, mmu-mir-704, mmu-mir-7040, mmu-mir-7041, mmu-mir-7047, mmu-mir-7049, mmu-mir-7051, mmu-mir-7052, mmu-mir-7053, mmu-mir-7059, mmu-mir-706, mmu-mir-7061,
mmu-mir-7063, mmu-mir-7065, mmu-mir-7068, mmu-mir-7069, mmu-mir-7071, mmu-mir-7073, mmu-mir-7075, mmu-mir-7079, mmu-mir-7081, mmu-mir-7082, mmu-mir-7084, mmu-mir-7085, mmu-mir-7089, mmu-mir-709, mmu-mir-7090, mmu-mir-7115, mmu-mir-7116, mmu-mir-7119, mmu-mir-719, mmu-mir-7214, mmu-mir-7215, mmu-mir-7216, mmu-mir-7219, mmu-mir-7223, mmu-mir-7225,
mmu-mir-7226, mmu-mir-7237, mmu-mir-744, mmu-mir-7578, mmu-mir-761, mmu-mir-762, mmu-mir-7646, mmu-mir-7647, mmu-mir-7648, mmu-mir-7650, mmu-mir-7655, mmu-mir-7657, mmu-mir-7658, mmu-mir-7660, mmu-mir-7661, mmu-mir-7662, mmu-mir-7665, mmu-mir-7666, mmu-mir-7667, mmu-mir-7670, mmu-mir-7674, mmu-mir-7675, mmu-mir-7676-1, mmu-mir-7676-2, mmu-mir-7682,
mmu-mir-7687, mmu-mir-7688, mmu-mir-7a-1, mmu-mir-7b, mmu-mir-8090, mmu-mir-8092, mmu-mir-8093, mmu-mir-8094, mmu-mir-8097, mmu-mir-8100, mmu-mir-8101, mmu-mir-8108, mmu-mir-8109, mmu-mir-8114, mmu-mir-8115, mmu-mir-8116, mmu-mir-8118, mmu-mir-8120, mmu-mir-872, mmu-mir-935, mmu-mir-9769, mmu-mir-99b
